Gene set: LS180_LARGE_INTESTINE
Species: Homo sapiens
Database: Harmonizome dataset CCLE Cell Line Proteomics
Description: Colon Adenocarcinoma cell line (Cancer Cell Line Encyclopedia)
Link: https://depmap.org/portal/cell_line/LS180_LARGE_INTESTINE
Set type: cell line
Association: gene-cell line associations by differential expression of genes across cell lines
Measurement: protein expression by mass spectrometry

Genes (305):
FGD1 INPP5K BIN2 WDR62 CHD9 FKBP14 ITPR1 MTHFD2L MAPK14 MAP3K1 AGA INO80 CLIC6 SHMT1 EXD2 ZNF184 CDCA8 KIF20A SLC38A10 ITPRIPL2 NCKAP1L GINM1 CD81 LRRC8D NAGPA
SPARC NME7 SOAT1 CIAO2A COTL1 MYEF2 DCTPP1 OBSL1 SPOUT1 FKBP8 NDUFB2 A2M CEP78 ATP11A SEPTIN3 B3GNT2 SLC6A9 SEC61B NUDC HMMR MAPRE3 BRWD1 MECOM KLC1 PDS5B
NAA35 DOT1L TRIM38 UQCRC1 SMPD4 CAMLG TCEA2 RAB29 CRMP1 COL18A1 BAG6 SAV1 SALL1 GOLGA2 LPCAT1 RND3 CUL7 PFDN1 TTC28 RNF213 VWA8 ELOC VPS35 PDCD6IP BCL7A
DNASE1L1 CLPTM1 CDC42SE1 HLA-A GABARAPL1 THBS1 AP5Z1 HLA-B DPYSL4 POLR2E HLA-DPA1 YIPF6 CD58 ZNF593 CA2 SAXO6 EIF2AK2 CHM CORO1C EMP3 RRP9 ATP6V1E1 TXNDC9 FDFT1 ZNF496
IPO13 CTSL BST2 SYNC KDELR3 ACOX3 SORD RAB11FIP2 MAGOHB CYTH1 GOSR1 OAF AZF1 IGSF3 SEPTIN2 RAB3C THOC6 VKORC1 ARL6IP5 FMNL3 DVL3 AKAP8 CDT1 HARS1 NFKBIB
TMED10 TTC17 METTL16 PDSS2 NCBP3 TCEANC2 ATG101 LRWD1 ANKH CELSR1 RHBDF2 RPS3A PSMA5 AP4B1 SUB1 FBXO11 ITGB3 LOXL3 MPRIP PPP4C RNF149 SMC3 LRP1B ANKLE2 RPS17
PNPLA2 SP140L RBM45 SURF4 GBP2 RCC1L STRN3 IRF2BP2 H1-1 MYO19 CMSS1 GTF3A TACSTD2 TPM3 MID2 TAF4 SMURF1 AFG1L HYI STAG2 CIP2A GBP3 UAP1L1 EMB ACSS2
RAP2C IDH3B CBFA2T3 PPP2R5B RABL2B KAT5 RMDN2 MBTPS2 KLHL7 MTHFR PRELID1 BHLHE41 HMGXB4 ARID1B PEX16 ENPP1 SNW1 MSH2 UBTD1 MAST2 KRT73 SYPL1 SLC12A9 MCM2 RNF17
TNC BAZ1B NDUFA2 GLRX3 SRP9 H1-3 MAPK12 SACM1L VAPA PPT2 FOXJ2 RPL30 UBE2V2 IL1RAP GRWD1 HSPB8 HNRNPD ACBD6 DEPTOR CD38 MLH1 PLXNA3 ULBP1 LTBP1 FGGY
WDR81 ARHGAP30 SGTA RBMX GFOD1 SNRNP70 BHLHE40 HLA-C SORT1 PHACTR4 RPS21 H3-3A RPAIN H2BC14 HIBADH IRF6 LOXL4 TMEM109 MRPS15 SLC2A6 WDR7 ILK PSMD13 SMCR8 TGOLN2
DXO PARS2 MUC1 SNRPA1 FDX1 TAOK3 UBE2R2 CHD2 INTS5 HES1 NARS1 MORF4L1 RAD54L2 EXOSC3 POLG DOCK2 RB1CC1 DCDC1 NHERF2 EMC4 EWSR1 ILF2 PRKAR1A RPL19 MRPS16
GOLGA7B CENPU PRUNE2 AP5S1 PAX8 YTHDF3 STN1 ATG13 NKX2-1 CPNE2 SIRT3 CNTROB HLA-E MFGE8 GPNMB DNAJC7 MX1 EZH1 TAF12 NFKB2 GEMIN5 LGALS9C MTRES1 RAB9B CHKB
CLPP WBP11 STK32C NDUFB5 KDM5C
